GO term: negative regulation of DNA damage response, signal transduction by p53 class mediator
Species: Gallus gallus
Database: Gene Ontology annotations
Description: Any process that stops, prevents, or reduces the frequency, rate or extent of the cascade of processes induced by the cell cycle regulator phosphoprotein p53, or an equivalent protein, in response to the detection of DNA damage.
Identifier: GO:0043518
Synonyms: down regulation of DNA damage response, signal transduction by p53 class mediator; down-regulation of DNA damage response, signal transduction by p53 class mediator; downregulation of DNA damage response, signal transduction by p53 class mediator; negative regulation of p53 induced by DNA damage response
Parent terms: is a regulation of DNA damage response, signal transduction by p53 class mediator; is a negative regulation of signal transduction by p53 class mediator
Regulates: negatively regulates DNA damage response, signal transduction by p53 class mediator
Aspect: biological process
Evidence codes: IBA biological aspect of ancestor; IEA electronic annotation

Genes annotated directly (1):
- CD74 (CD74 molecule): involved in, IBA; IEA

Genes annotated directly: involved in, IEA (7):
DYRK3, KDM1A, MDM2, MIF, PSMD10, SIRT1, TWIST1
